calcium ion transport from endoplasmic reticulum to cytosol
Homo sapiens, Harmonizome dataset GO Biological Process Annotations

The directed movement of calcium ion from endoplasmic reticulum to cytosol. (Gene Ontology, GO_1903514)

Link: http://amigo.geneontology.org/amigo/term/GO:1903514
Set type: biological process
Association: gene-biological process associations from curated gene annotations
Measurement: association by literature curation

Genes (7):
CCL3, CCR5, FKBP1B, NOL3, RYR1, RYR2, TRDN
